HLA-A specific inhibitory MHC class I receptor activity
Macaca mulatta, Gene Ontology annotations

Combining with a MHC class I molecule of the HLA-A subclass to mediate signaling that inhibits activation of a lymphocyte.

Identifier: GO:0030107
Parent terms: is a inhibitory MHC class I receptor activity
Aspect: molecular function
Evidence codes: ISS sequence or structural similarity

Genes annotated directly (1):
- LILRB1 (leukocyte immunoglobulin like receptor B1): enables, ISS
